GO term: receptor clustering
Species: Xenopus laevis
Database: Gene Ontology annotations
Description: The receptor metabolic process that results in grouping of a set of receptors at a cellular location, often to amplify the sensitivity of a signaling response.
Identifier: GO:0043113
Parent terms: is a protein localization to membrane
Aspect: biological process
Evidence codes: IEA electronic annotation

Genes annotated directly (1):
- agrn.S (agrin S homeolog): acts upstream of or within, IEA
